Organism: Danio rerio
Source: Alliance of Genome Resources disease annotations
Evidence codes: IEA electronic annotation

Associated genes (9):
- eya4 (EYA transcriptional coactivator and phosphatase 4): implicated via orthology, IEA based on eya (Dme)
- eya2 (EYA transcriptional coactivator and phosphatase 2): implicated via orthology, IEA based on eya (Dme)
- pax1a (paired box 1a): implicated via orthology, IEA based on PAX1 (Hsa)
- eya3 (EYA transcriptional coactivator and phosphatase 3): implicated via orthology, IEA based on eya (Dme)
- six1b (SIX homeobox 1b): implicated via orthology, IEA based on SIX1 (Hsa), Six1 (Mmu)
- pax1b (paired box 1b): implicated via orthology, IEA based on PAX1 (Hsa)
- eya1 (EYA transcriptional coactivator and phosphatase 1): implicated via orthology, IEA based on EYA1 (Hsa), Eya1 (Mmu), eya (Dme)
- six5 (SIX homeobox 5): implicated via orthology, IEA based on unc-39 (Cel)
- six1a (SIX homeobox 1a): implicated via orthology, IEA based on SIX1 (Hsa), Six1 (Mmu)

Disease: branchiootorenal syndrome
A syndrome characterized by branchial arch anomalies (branchial fistulas, clefts, or cysts), hearing impairment, structural defects of the outer, middle, and inner ear, and renal abnormalities.
Identifier: DOID:14702
Synonyms: BOR syndrome; branchio-otorenal dysplasia; branchiootorenal dysplasia; BRANCHIOOTORENAL SPECTRUM DISORDERS; Branchio-Oto-Renal Syndrome; Branchio-Otorenal Syndrome
Parent terms: is a autosomal dominant disease; is a chromosomal disease; is a syndrome; is a Premature Aging; is a Multiple Abnormalities
Child terms with annotated genes: branchiootic syndrome (3); branchiootorenal syndrome 1 (1); branchiootorenal syndrome 2 (1)
